# astrocytes

Organism: Homo sapiens
Source: Enrichr library NCI-60 Cancer Cell Lines
Set type: genes highly expressed in a cancer cell line relative to other lines
Resource: http://biogps.org/downloads/

Genes (309):
SGPL1, PAM, NAP1L3, LOC100287008, NES, ZYX, KIF1A, PALLD, CDKN1A, TRIM2, LRRN3, AAGAB, GLRA2, PTMS, ZBTB18, SPPL2B, TFCP2L1, YLPM1, GPRASP3, IRS2, KCNN1, SH3BP2, TTLL1, LMO1, NPEPL1,
LAMP3, DDAH2, DNALI1, GPR27, WDR1, SLC6A9, SST, GABBR2, CDC42EP4, MMP28, CACNB1, FERMT2, ZNRF4, SYNJ2, DLGAP1, DLGAP4, CA1, NEBL, MAP1LC3B, DNAI2, EFEMP2, KLC1, LHX2, PCDH17, CDSN,
GABRG3, TRAF3IP3, ZNF286A, ZNF532, TOX4, CPA2, MN1, ULK2, NNAT, VAMP2, ZBTB7A, ATOSB, DNAAF1, FOXO1, MEGF8, GPC4, NFE2L1, PKNOX2, LBH, FOXN3, ANKRD11, GPM6B, SLCO1A2, ZSCAN32, MLC1,
ADA2, SOX2, CDC42, UBAP2L, CDH2, NUAK1, SYT11, RPS6KA2, ZPBP, NR2E1, SORBS3, ATXN2, DEPP1, TBC1D29P, CREB3, FZD5, NXN, PLA2G3, DDR1, BCL6, SUGP1, NDN, FEZ2, MYO1F, FBXL5,
SNX19, SEPTIN11, JUND, TECPR2, FNBP1L, GRIA1, LMOD1, MBD1, SLC7A11, QKI, HERPUD1, CAMK1G, LDAH, RNF146, NEK11, ZNF280D, SEC14L5, FAM89B, KDR, CHKB, ATN1, PRDM4, LARP1, PRR34, FLG,
ZMYM4, DBN1, ZFAND3, LOC286434, CRY2, RAB11B, KLC2, FABP7, MIP, CHMP4A, PITPNM3, CLTCL1, CSRP1, CORO2B, ATP1B2, WDR48, GNAI2, BICD1, NRCAM, DLG1, OR7E156P, GAP43, LTBP2, TRD, TPM2,
TUBB2B, SIN3B, NKX2-1, GOSR2, TMBIM6, DAPK3, CDO1, PDPN, FOXG1, CERK, PPP1R12A, MZF1, TOM1L2, VGLL4, MUC8, RAB5A, SLC12A4, TLN1, WEE1, ARHGEF2, RRAGB, GRIK5, SLC11A1, MAP2K7, TNFRSF10B,
CACNB2, ECE1, TGFB1I1, DCLK1, WSCD1, SOX11, PLD3, SPHK2, CYTH2, LIMS1, RNF41, LILRA5, ADGRL4, ADGRL3, IPO13, ELP6, SYNE1, GLIPR1, AGRN, NISCH, ABCC3, VLDLR, EFNB1, ENC1, UBE2H,
PSPH, UBE2D4, LRP1, PLXND1, ACTC1, GFAP, SLC13A3, BMPR1A, NR6A1, TAGLN, WSB1, ATAT1, CADM4, DPYSL3, ACTR10, CLEC1B, MRTFA, TSC22D2, KDM4A, CSRP2, DDA1, PRAMEF10, RGS12, EIF2B3, CNN2,
CALD1, PDLIM7, EPB41L4A, PBXIP1, CLASP2, EXTL3, ADD1, ALDH4A1, LIPG, LHX3, LOC100288551, MMP15, ICOSLG, IGFBP2, AP2A2, VEGFA, ZNF629, NPRL3, NPIPB3, MED16, JAG1, HOPX, SCRG1, SNW1, MRC2,
LOXL3, GSK3A, FLNA, PKD1, RCN1, CLASP1, CHST10, WIZ, VCL, YWHAE, GPR161, LPAR2, ZNF606, MEG3, MSR1, TGFB2, DRD2, PCSK1N, NACC2, SNAPC3, NPY, CHAC1, SAMD4B, NPAS3, ARHGAP33,
ATP1A2, ZMAT3, LIN7B, TP53, EEF1A1, DIXDC1, KLHL9, WWP2, MAP4, FAIM2, CDC42EP1, EFNB2, TSC22D3, FZR1, LTBP3, OGFOD2, ALDH1L1, NOX4, ANK2, MAP1B, OPCML, SNRNP27, CXCL14, LEPROTL1, CCND2,
COL1A1, KDM6B, CXCL12, SLC4A3, DPYSL4, TRIM36, NARS1, ACTA2, TSPAN5
